AZALANSTAT
Homo sapiens, Probes & Drugs

Targets (8):
- CYP11B1 (cytochrome P450 family 11 subfamily B member 1): biochemical pActivity 7.46
- CYP17A1 (cytochrome P450 family 17 subfamily A member 1): biochemical pActivity 6.07
- CYP19A1 (cytochrome P450 family 19 subfamily A member 1): inhibitor; biochemical pActivity 8.12
- CYP3A4 (cytochrome P450 family 3 subfamily A member 4): biochemical pActivity 7.55
- CYP51A1 (cytochrome P450 family 51 subfamily A member 1): inhibitor; biochemical pActivity 9.1
- ERG11: modulator
- HMOX1 (heme oxygenase 1): biochemical pActivity 5.26
- HMOX2 (heme oxygenase 2): biochemical pActivity 4.61
